GOBP_POSITIVE_REGULATION_OF_NEUROTRANSMITTER_SECRETION
Mus musculus, MSigDB 2026.2.Mm, GO biological process

positive regulation of neurotransmitter secretion

Exact source: GO:0001956

Members (31):
Adora2a, Baiap3, Bcl2l1, Bglap, Bglap2, Cacna1b, Cacna1d, Dnm1l, Dtnbp1, Gper1, Gpr158, Htr2c, Kmo, Micu3, Nlgn1, Ppp3ca, Ptger2, Ptger4, Ptgs2, Rab3gap1, Slc18a3, Slc4a8, Snap25, Snca, Sphk1,
Stx1a, Stx1b, Stxbp1, Syt1, Tacr2, Unc13a
